# D2 dopamine receptor binding (GO:0031749)

Organism: Homo sapiens
Source: miEAA, GO Annotations indirect mature

microRNAs (20):
hsa-miR-4691-3p, hsa-miR-3689a-5p, hsa-miR-5702, hsa-miR-6758-5p, hsa-miR-3689f, hsa-miR-8055, hsa-miR-3689b-5p, hsa-miR-3976, hsa-miR-383-5p, hsa-miR-1288-5p, hsa-miR-6818-5p, hsa-miR-6856-5p, hsa-miR-574-5p, hsa-miR-6867-5p, hsa-miR-8081, hsa-miR-627-5p, hsa-miR-3925-5p, hsa-miR-3157-5p, hsa-miR-3689e, hsa-miR-937-5p
